# regulation of myoblast differentiation

Organism: Gallus gallus
Source: Gene Ontology annotations
Aspect: biological process
Evidence codes: IEA electronic annotation

Any process that modulates the frequency, rate or extent of myoblast differentiation. A myoblast is a mononucleate cell type that, by fusion with other myoblasts, gives rise to the myotubes that eventually develop into skeletal muscle fibers.

Genes annotated directly (3):
- BBS5 (Bardet-Biedl syndrome 5): involved in, IEA
- TRIP4 (thyroid hormone receptor interactor 4): involved in, IEA
- CAPN3 (calpain 3): involved in, IEA

Further genes annotated to more specific terms (26):
A0A8V0XY91, A0A8V0XYB6, DLL1, EXFABP, HIF1AN, LRRC8A, MAP3K5, MEF2C, MSTN, MYF5, MYF6, MYOD1, MYOG, NOTCH1, PITX2, PLCB1, PRICKLE1, RANBP3L, RBM24, RIPOR2, SOSTDC1, SRA1, TBX3, TMEM182, WNT3A,
XKR8

Identifier: GO:0045661
Parent terms: is a regulation of cell differentiation
Regulates: regulates myoblast differentiation
Child terms with annotated genes: negative regulation of myoblast differentiation (9); positive regulation of myoblast differentiation (18); regulation of cardiac muscle cell myoblast differentiation (1)
